Homer scaffold proteins  (HOMER)
Homo sapiens, HGNC gene groups

References: PMID:23913637.

Identifier: HGNC group 871

Members (3):
- HOMER3 (homer scaffold protein 3)
- HOMER2 (homer scaffold protein 2)
- HOMER1 (homer scaffold protein 1)
